# vocalization behavior

Organism: Gallus gallus
Source: Gene Ontology annotations
Aspect: biological process
Evidence codes: IBA biological aspect of ancestor; IEA electronic annotation

The behavior in which an organism produces sounds by a mechanism involving its respiratory system.

Genes annotated directly (4):
- CNTNAP2 (contactin associated protein 2): involved in, IEA
- FOXP2 (forkhead box P2): involved in, IBA; IEA
- SHANK2 (SH3 and multiple ankyrin repeat domains 2): involved in, IEA
- SRPX2 (sushi repeat containing protein, X2): involved in, IEA

Identifier: GO:0071625
Synonyms: vocalisation behaviour
Parent terms: is a behavior
